Set: organism oxidative stress response hypersensitive WBPhenotype:0001621
Species: Caenorhabditis elegans
Database: WormEnrichr library Phenotypes WormBase 2018
Set type: genes associated with a phenotype

Genes (46):
- aak-2 (5'-AMP-activated protein kinase catalytic subunit alpha-2)
- acs-3 (Long-chain-fatty-acid--CoA ligase)
- asg-2 (putative ATP synthase subunit g 2, mitochondrial)
- clec-178 (C-type lectin domain-containing protein)
- clk-1 (NADPH-dependent 3-demethoxyubiquinone 3-hydroxylase, mitochondrial)
- clk-10
- clk-3
- clk-4
- clk-7
- clk-9
- ctl-2 (Peroxisomal catalase 1)
- cup-4 (Acetylcholine receptor-like protein cup-4)
- cyp-14A2 (CYtochrome P450 family)
- daf-16 (Forkhead box protein O)
- egl-30 (Guanine nucleotide-binding protein subunit alpha)
- egl-8 (1-phosphatidylinositol 4,5-bisphosphate phosphodiesterase;1-phosphatidylinositol 4,5-bisphosphate phosphodiesterase beta egl-8;Phosphoinositide phospholipase C)
- F17A9.4 (NADH:flavin oxidoreductase/NADH oxidase N-terminal domain-containing protein)
- fmo-4 (Flavin-containing monooxygenase)
- ftn-1 (Ferritin)
- gad-3 (putative aldehyde oxidase gad-3)
- gcn-2 (Eukaryotic translation initiation factor 2-alpha kinase gcn-2)
- gst-4 (Glutathione S-transferase 4)
- gsto-1 (Glutathione transferase omega-1)
- K08A8.4 (ncRNA)
- K08A8.8 (ncRNA)
- klo-1 (Glycoside hydrolase family 1 protein)
- klo-2 (Glycoside hydrolase family 1 protein)
- lec-10 (Galectin)
- mek-1 (Dual specificity mitogen-activated protein kinase kinase mek-1)
- nlp-7 (Neuropeptide-like protein 7)
- nnt-1 (NAD(P) transhydrogenase, mitochondrial)
- npr-35 (G-protein coupled receptors family 1 profile domain-containing protein)
- osgn-1 (FAD/NAD(P)-binding domain-containing protein;Oxidative stress induced growth inhibitor homolog osgn-1;Pyr_redox_2 domain-containing protein)
- pmk-1 (Mitogen-activated protein kinase pmk-1)
- prdx-2 (Peroxiredoxin prdx-2)
- R13H8.3 (ncRNA)
- R13H8.5 (ncRNA)
- rotr-1 (Nbl1_Borealin_N domain-containing protein)
- sdhb-1 (Succinate dehydrogenase)
- sek-1 (Dual specificity mitogen-activated protein kinase kinase sek-1)
- shc-1 (SHC-transforming protein homolog 1)
- skn-1 (BZIP domain-containing protein;Protein skinhead-1)
- smk-1 (Serine/threonine-protein phosphatase 4 regulatory subunit 3-like central domain-containing protein)
- vms-1 (tRNA endonuclease vms-1)
- Y57E12AL.6 (uncharacterized protein)
- Y57G11C.3 (Putative 6-phosphogluconolactonase)
